Organism: Homo sapiens
Source: Gene Ontology annotations
Aspect: biological process
Evidence codes: IDA direct assay; NAS non-traceable author statement

Genes annotated directly (1):
- SLC25A19 (solute carrier family 25 member 19): involved in, NAS PMID:11226231

Shown not to apply (1):
- SLC25A19 : involved in, IDA PMID:15539640

GO term: deoxynucleotide transport
The directed movement of a deoxynucleotide, a deoxyribonucleoside in ester linkage to phosphate, commonly at the 5' position of deoxyribose, into, out of or within a cell.
Identifier: GO:0030302
Parent terms: is a nucleotide transport; is a carbohydrate derivative transport
